microRNA set: Nephrin family interactions
Species: Homo sapiens
Database: miEAA, miRPathDB Reactome mature

microRNAs (9):
hsa-miR-126-3p, hsa-miR-128-3p, hsa-miR-376a-3p, hsa-miR-4524a-5p, hsa-miR-4524b-5p, hsa-miR-4528, hsa-miR-487a-3p, hsa-miR-503-5p, hsa-miR-586
